Organism: Homo sapiens
Source: Gene Ontology annotations
Aspect: biological process
Evidence codes: IEA electronic annotation; ISS sequence or structural similarity

Genes annotated directly (2):
- RAB3GAP1 (RAB3 GTPase activating protein catalytic subunit 1): involved in, ISS (occurs in cerebral cortex)
- DTNBP1 (dystrobrevin binding protein 1): involved in, IEA

GO term: positive regulation of glutamate neurotransmitter secretion in response to membrane depolarization
Any process that activates or increases the frequency, rate or extent of glutamate secretion in response to membrane depolarization, where glutamate acts as a neurotransmitter.
Identifier: GO:0061646
Parent terms: is a cellular response to stimulus; is a positive regulation of glutamate secretion, neurotransmission
